Gene list: PMC3176306__F1
Species: Homo sapiens
Database: Harmonizome dataset PFOCR Pathway Figure Associations 2023
Description: New strategies in Prostate Cancer: targeting lipogenic pathways and the energy sensor AMPK (Pathway Figure Optical Character Recognition, )
Study: PMC3176306
Link: https://pfocr.wikipathways.org/figures/PMC3176306__F1.html
Set type: pathway

Genes (7):
ACLY, EIF4E, FASN, MTOR, RHEB, TSC1, TSC2
